Structure: R9BR
Species: Caenorhabditis elegans
Database: WormBase anatomy annotations
Description: Male sensory rays, neuron, darkly staining tip, open to outside
Identifier: WBbt:0003966
Parent terms: is a post-embryonic cell; is a R9B; part of ray 9 right

Genes expressed here (39):
- mec-6 (Mechanosensory abnormality protein 6): WBPaper00005591
- sop-3 (Mediator complex subunit 1;Mediator of RNA polymerase II transcription subunit 1.1): WBPaper00004616
- bbs-5 (BBSome complex member bbs-5): WBPaper00013451
- unc-130 (Forkhead box protein unc-130): WBPaper00004380
- flp-19 (WANQVRF-amide): uncertain, WBPaper00024197
- osm-9 (Ion transport domain-containing protein): WBPaper00031243
- stam-1 (Signal transducing adapter molecule 1): WBPaper00030801
- nphp-1 (Nephrocystin-1-like protein): WBPaper00025076; WBPaper00025119
- ins-2 (putative insulin-like peptide beta-type 2): WBPaper00004623
- cwp-5 (Coexpressed With Polycystins): WBPaper00036024
- mab-3 (Protein male abnormal 3): WBPaper00004324
- egl-2 (Potassium voltage-gated channel protein eag): uncertain, WBPaper00003771
- chn-1 (E3 ubiquitin-protein ligase CHIP): uncertain, WBPaper00006537
- arl-6 (ADP-ribosylation factor-like protein 6): WBPaper00024444
- che-13 (Intraflagellar transport protein che-13): WBPaper00005786
- eff-1 (Protein kinase domain-containing protein): uncertain, WBPaper00005122
- che-2 (WD_REPEATS_REGION domain-containing protein): WBPaper00003761
- ten-1 (EGF-like domain-containing protein;Teneurin-1;Tox-GHH domain-containing protein): WBPaper00025239
- osm-5 (Intraflagellar transport protein 88 homolog): WBPaper00004603
- nphp-4 (uncharacterized protein): WBPaper00025076
- atp-2 (ATP synthase subunit beta, mitochondrial): WBPaper00024944
- rcan-1 (Calcipressin-like protein): uncertain, WBPaper00005829
- mab-20 (Semaphorin-2A): WBPaper00003939
- arl-13 (ADP-ribosylation factor-like protein 13B): WBPaper00024444
- ida-1 (Receptor-type tyrosine-protein phosphatase-like ida-1): WBPaper00004433
- ldb-1 (LIM domain-binding protein 1;LIM interaction domain-containing protein): WBPaper00004360
- srd-1 (Serpentine receptor class delta-1): uncertain, WBPaper00002314
- hsp-43 (SHSP domain-containing protein): uncertain, WBPaper00004387
- unc-18 (Acetylcholine regulator unc-18): uncertain, WBPaper00028400
- unc-103 (Cyclic nucleotide-binding domain-containing protein;Potassium voltage-gated channel unc-103): uncertain, WBPaper00027020
- nhr-22 (Nuclear hormone receptor family member nhr-22): uncertain, WBPaper00006194
- pkd-2 (Polycystin-2): WBPaper00003680; WBPaper00004854; WBPaper00024944; 3 more
- klp-6 (Kinesin-like protein): WBPaper00025021
- gly-2 (Alpha-1,6-mannosylglycoprotein 6-beta-N-acetylglucosaminyltransferase): uncertain, WBPaper00005377
- eat-20 (Abnormal pharyngeal pumping eat-20): WBPaper00003907
- lov-1 (Location of vulva defective 1): WBPaper00003680; WBPaper00024944
- bas-1 (Aromatic-L-amino-acid decarboxylase): uncertain, WBPaper00024422
- unc-46 (Lysosome-associated membrane glycoprotein 5): uncertain, WBPaper00050266
- smp-2 (Sema domain-containing protein): uncertain, WBPaper00005258

Genes expressed here: WBPaper00024175 (4):
- bbs-1 (BBSome complex member BBS1)
- bbs-2 (BBSome complex member bbs-2)
- bbs-8 (Tetratricopeptide repeat protein 8)
- osm-12 (BBSome complex member bbs-7)

Genes expressed here: uncertain, WBPaper00013489 (13):
- AH6.3 (uncharacterized protein)
- aptf-4 (Transcription factor aptf-4)
- ceh-48 (One cut domain family member)
- ces-2 (Transcription factor ces-2)
- cwp-1 (uncharacterized protein)
- cwp-2 (uncharacterized protein)
- cwp-3 (Coexpressed With Polycystins)
- cwp-4 (Coexpressed With Polycystins)
- egl-46 (Transcription factor egl-46)
- hlh-10 (Helix-loop-helix protein 10)
- srw-140 (G-protein coupled receptors family 1 profile domain-containing protein)
- tbb-4 (Tubulin beta-4 chain)
- twk-9 (Potassium channel domain-containing protein;TWiK family of potassium channels protein 9)
